Organism: Drosophila melanogaster
Source: Alliance of Genome Resources disease annotations
Evidence codes: IEA electronic annotation

Associated genes (1):
- GatC (Glutamyl-tRNA amidotransferase, subunit C): implicated via orthology, IEA based on GATC (Hsa)

Disease: combined oxidative phosphorylation deficiency 42
A combined oxidative phosphorylation deficiency that has material basis in homozygous or compound heterozygous mutation in the GATC gene on chromosome 12q24.31.
Identifier: DOID:0112118
Synonyms: COXPD42
Parent terms: is a autosomal recessive disease; is a combined oxidative phosphorylation deficiency
